Gene list: FOXA3
Species: Homo sapiens
Database: Enrichr library Enrichr Submissions TF-Gene Coocurrence
Set type: genes that most often occur with a transcription factor in gene lists submitted by users
Resource: http://amp.pharm.mssm.edu/Enrichr

Genes (299):
ABCC3, ACSM3, ACTA2, ADH7, ADM, AGR2, ALDH1A1, ALDOB, ALPL, ANG, ANGPTL4, ANPEP, AP1M2, APOA1, APOE, ARHGEF16, ASS1, ATF3, ATP1B1, AURKB, BAIAP2L1, BAMBI, BHLHE40, BIK, BIRC5,
BMP2, BMP7, BST2, C1QTNF1, C3, CA2, CBLC, CCN2, CCND1, CDCP1, CDH1, CDKN1A, CEBPA, CEBPB, CELSR1, CGN, CHAC1, CHEK2, CKB, CLDN3, CLDN4, CLDN7, CLIC6, CMTM8, COL18A1,
COL1A1, COL4A1, COL4A2, COL9A2, COLEC11, CORO2A, CPA4, CPNE1, CRABP1, CREB3L1, CREB3L3, CRIP1, CSTB, CUX2, CXCL10, CXCL2, CXCR4, CYP1A1, CYP1B1, CYP21A2, CYP26A1, CYP2S1, DDC, DDIT4, DDR2,
DHRS3, DLC1, DLK1, DLL1, DMKN, DNPEP, DSC2, DSP, DUSP1, DUSP6, EFNA1, EFNA2, EGR1, EHF, ELF3, EOMES, EPCAM, EPHA1, EPHX2, ERBB3, ESRP1, ETS1, ETS2, ETV4, ETV5,
F2RL1, FABP5, FADS1, FANCA, FBF1, FBP1, FGFR3, FGFR4, FMO4, FOS, FOSB, FOSL1, FOXA1, FOXA2, FOXQ1, FST, FZD9, GADD45B, GAL3ST1, GATA3, GATA4, GATA6, GBP2, GCH1, GDF15,
GJA1, GJB1, GJB2, GLDC, GPC4, GPNMB, GPX2, GRB7, GRHL2, HES1, HHEX, HMGCS2, HMOX1, HNF1B, HNF4A, HOOK1, HOOK2, HPGD, HSD17B2, HSPB1, ICAM1, ID1, ID2, ID3, IER3,
IGFBP2, IGFBP3, IGFBP4, IQGAP2, IRF6, ITM2C, JUN, JUNB, KCNK5, KIT, KLF4, KRT18, KRT19, KRT8, LAD1, LAMC2, LARGE2, LCN2, LEF1, LGALS1, LGALS3, LGALS3BP, LLGL2, LRG1, LRIG1,
LRP2, LSR, LYPD6B, MAFB, MAL2, MAPK13, MARVELD3, MELTF, MGST1, MLF2, MLXIPL, MPZL2, MYC, NCOA3, NGEF, NIBAN1, NQO1, NR1H4, NR1I2, NR4A1, NR4A2, NR5A2, OCLN, ONECUT2, OVOL2,
PAEP, PAPSS2, PARM1, PCDHB16, PCK1, PDE9A, PDK4, PDZK1IP1, PERP, PGF, PHLDA1, PIGR, PIPOX, PKDCC, PKP2, PLAC8, PLEKHB1, PLS1, POLR2D, POU5F1, PPARG, PPP1R1B, PRG2, PRNP, PROM1,
PRSS8, PSMA7, PTP4A3, PXDN, RAB17, RAB25, RASD1, RBM47, REEP6, RHOU, RHPN2, RNASE4, RORA, RPRM, S100G, SALL4, SBDS, SDC1, SDC4, SEL1L3, SEMA4G, SERPINB8, SERPINE1, SERPINE2, SERPINF2,
SFN, SFRP2, SGK1, SGK3, SHROOM3, SLC27A2, SLC2A2, SLC40A1, SLC44A4, SLC7A8, SMAGP, SMOC1, SOAT2, SOCS2, SOX9, SPARC, SPDEF, SPINK1, SPINT1, SPINT2, SPP1, ST14, STARD10, TCEA3, TENT5B,
TESC, TFCP2L1, TFF3, TGFBI, TGM2, TINAGL1, TJP3, TMEM125, TMEM54, TMPRSS2, TNC, TNNT1, TOX3, TRIB3, TSPAN8, TTR, TUBB2A, TXNIP, VIL1, VSIG2, WFDC2, XK, ZFP36, ZIC2
